Akodon reigi: curated Gene Ontology annotations
Source: UniProt-GOA
Evidence codes: ISS sequence or structural similarity

mitochondrial inner membrane (cellular component, GO:0005743)
- MT-CYB (Cytochrome b): located in, ISS
